# dyskeratosis congenita

Organism: Saccharomyces cerevisiae S288C
Source: Alliance of Genome Resources disease annotations
Evidence codes: IEA electronic annotation

A skin disease characterized by cutaneous pigmentation, premature graying, dystrophy of the nails, leukoplakia of the oral mucosa, continuous lacrimation due to atresia of the lacrimal ducts, often thrombocytopenia, anemia, testicular atrophy in the male carriers and predisposition to cancer.

Associated genes (2):
- CBF5 (pseudouridine synthase CBF5): implicated via orthology, IEA based on DKC1 (Hsa), Dkc1 (Mmu), Nop60B (Dme); IEA based on DKC1 (Hsa), Nop60B (Dme)
- SWT21 (Swt21p): implicated via orthology, IEA based on WRAP53 (Hsa)

Further genes annotated to more specific terms (4):
NOP10, EST2, CDC21, NHP2

Identifier: DOID:2729
Parent terms: is a digenic disease; is a Skin Abnormalities; is a Genetic Skin Diseases
Child terms with annotated genes: digenic dyskeratosis congenita (1); Autosomal Dominant Dyskeratosis Congenita (1); Autosomal Recessive Dyskeratosis Congenita (3)
